methylthioribulose 1-phosphate dehydratase activity
Saccharomyces cerevisiae S288C, Gene Ontology annotations

Catalysis of the reaction: S-methyl-5-thio-D-ribulose 1-phosphate = 5-(methylthio)-2,3-dioxopentyl phosphate + H2O.

Identifier: GO:0046570
Synonyms: 5-methylthioribulose-1-phosphate 4-dehydratase activity; methylthioribulose-1-phosphate dehydratase activity; S-methyl-5-thio-D-ribulose-1-phosphate hydro-lyase activity; S-methyl-5-thio-D-ribulose-1-phosphate hydro-lyase[5-(methylthio)-2,3-dioxopentyl-phosphate-forming]
Parent terms: is a hydro-lyase activity
Aspect: molecular function
Evidence codes: IBA biological aspect of ancestor; IEA electronic annotation; IMP mutant phenotype; RCA reviewed computational analysis

Genes annotated directly (1):
- MDE1 (methylthioribulose 1-phosphate dehydratase MDE1): enables, IMP PMID:18625006; IEA; IBA; RCA (part of L-methionine salvage; occurs in cytosol; has input S-methyl-5-thio-D-ribulose 1-phosphate(2-); has output water; has output 5-(methylsulfanyl)-2,3-dioxopentyl phosphate(2-))
